# glutathione specific gamma-glutamylcyclotransferase activity

Organism: Canis lupus familiaris
Source: Gene Ontology annotations
Aspect: molecular function
Evidence codes: IBA biological aspect of ancestor; IEA electronic annotation

Catalysis of the reaction: glutathione = 5-oxoproline + L-cysteinylglycine.

Genes annotated directly (2):
- CHAC2 (ChaC glutathione specific gamma-glutamylcyclotransferase 2): enables, IEA; IBA
- CHAC1 (ChaC glutathione specific gamma-glutamylcyclotransferase 1): enables, IEA; IBA

Identifier: GO:0061928
Parent terms: is a amidine-lyase activity
